# Kdm4A (Lysine demethylase 4A)

Organism: Drosophila melanogaster
Source: ChIP-Atlas target genes
Method: ChIP-seq peaks within 1 kb of the transcription start site, averaged over public experiments; at most 1,000 genes are listed

Genes ranked by mean peak score (1000):
unc-5 ORY CG6073 CG34130 ben Polr2H CG11247 PAN3 CG32486 bun TER94 RNASEK PhKgamma l(3)80Fg Dpm3 CG14903 Rme-8 Snx27 Sms INPP5E Pde11 CG15160 Taf7 EMC1 stl
CycB brm Arl1 mam PlexB TAF1C-like MESK2 Gyf RpS23 Rab26 Pc RpL23A mi RabX1 stai CG9175 fl(2)d CG13339 prod Tsp42Ee Tsp42Ed Pits SLIRP2 Mkk4 klar
BORCS6 barc Aef1 Abl Tcs5 CHMP2B Boot mRpL13 CG10602 Sirt7 lace Tlk Rala Galphai r2d2 Herp CG31612 ro T48 Tpr2 CG31021 CG2246 CtsB amrt Nmda1
AspRS tun CG8249 CG6479 hoip Pka-C1 step CG1416 spg Apc BTBD9 Atg8a Meltrin N alien Try29F CG18661 CG11964 CG42788 CG2059 CG1677 CG31687 CG31683 CG18858 yem
Ctl2 Rnp4F Mcm3 CG6621 trx Hacl Wdr62 Tsp96F SppL jumu mRpS10 CG34316 Art3 NAT1 osa Pxt Mpcp2 CG43246 CG1907 slim Ttd14 Polr2F eIF3c CCHa1-R viaf
Dpit47 Adf1 Sfmbt CG5439 CG43925 CG5674 CG10628 Dus3 sowah PRL-1 EndoGI Cdc23 Ubc6 CG15118 CG15111 RpS30 rumi Usp12-46 Lnk CG7029 KLHL18 GCC185 Fibp Deaf1 Smg5
Ance CG3744 CG31381 CG11089 CG9663 mtd Tim17b1 RhoGAP71E CG7656 cu CG18577 CG4707 CG42361 CG42360 htk RpL30 Cpsf160 Asx ERR Atg18a inc Lk6 CG14795 alph Top2
CG31041 CG10026 hid Sox14 Spn ATbp Socs36E CG17681 lap CG10055 CG2924 RpS21 CG3104 CG2991 Mms19 Kat60 mbc Nup98-96 RNaseZ CG12909 CG1764 CG1622 foi GstO1 mRpS17
Nop60B CrebB l(2)gd1 Reps SCCRO4 Pex23 U4-U6-60K CG7564 CG11857 Sac1 Psf1 CG32318 Ogdh Sirt2 CG4360 VhaPPA1-1 RpL32 CG7943 CG8306 jvl eff Ptpa CG9662 CG15412 Pex10
CG12099 unc CG15445 wap Usp2 tant Jon65Ai RpS4 GluProRS AP-1sigma Nf-YA Srg3 Bet3 CG42340 CG3918 ush Swip-1 EMC5 Haspin Glo1 pod1 C3G wmd levy eRF1
Rbbp5 Epg5 E(Pc) nudC CG9674 MagR CG12379 Sec23 MTA1-like l(3)04053 CG7369 mthl2 TM9SF3 cindr fy emb lectin-22C Su(dx) CG3548 ATPsynF Naa30A CG11409 eEF1alpha1 ERp60 Sec61alpha
Daxx jagn Tl Hr39 CG31626 Taf8 Mvb12 MED7 Cap-H2 Bub1 Nin Mtl CG5611 UbcE2M Dhps Atg13 Eaf CG31122 grsm cmet cana Spc25 CG5916 Mic26-27 Ndfip
Krn CG7484 Tfb5 SelT Rtnl1 CG31917 CG9467 CG8526 larp Agpat1 retm frj vsg SH3PX1 RpL37A RpL37-1 Ssl1 Chro tzn CG3698 Crtc Unc50 CG8043 CG11755 ana3 CG8839
Rap1 bic CG17574 Cul5 Bicra Smyd4-4 SkpB Nuak CG6833 bdg RpS12 Adk2 cic Wdr33 CG2182 Sirup CG7227 SMC2 Ercc1 CG8892 CG34126 Spt3 DCAF12 CG10949 Arpc2
par-6 CG8188 Lac rut CG5510 Sar1 Mapmodulin RpL7 Ripalpha RpL26 CG3902 UQCR-Q Socs16D cib Prosalpha7 CG1671 ssp2 Nxf3 Meics Tim10 Ppcdc CG42497 CG42496 RpS15Aa CG15747
Oatp30B Lap1 Agps mRpS26 CG13698 myo ey Nhe3 oxt CG13807 Vps33B Fur1 mei-S332 Vrp1 RpL41 NaCP60E CG42828 mRpS23 THADA Hers CenG1A Papss stx ras RabGGTa
Pi3K68D G9a CG3038 dup SRPK Spn88Eb Mau2 XRCC1 CG3309 cno pds5 Pten Mppe NELF-B CG12155 CG1965 CG1105 rux MCTS1 Rab39 Pdp SmD1 Ptp69D CG4502 mRpL47
Kdm3 CG8176 eIF4G2 CG33111 mth Ptpmeg yps elm MED27 rdog Rab35 kibra CG3651 zpg Rexo5 RhoGAP19D CG1812 fra Sin1 CG17385 Elp5 CG1275 Pex16 Pex14 vig2
TTLL5 CG31510 bigmax Hmu Hydr1 CG18659 hppy RtGEF La SkpA Hmt4-20 tefu Hsc70-4 lic hep Ptpmeg2 Ziz Obp28a mnb CG6788 CG11030 Unc-76 CG16903 kay CG12054
ATPsynC CG14100 Unc-115a CG15107 CG17834 CG12112 qm Tat Srp19 Shc CG14834 RpS5a Chchd2 MCU NUCB1 bys RpS6 Mgat1 CG43308 Ttc19 Acn smash Zip99C CG34133 chm
Vha55 Snx3 tweek mthl1 SNRPG osi CG9988 CG10011 CG7707 Afg3l2 dpr16 Prtl99C CG42592 Atg16 trbd dmt CG10139 ast S ND-20 Usp7 Cbl yrt Men-b CG6051
CG2519 Atx2 shot Cul3 bcn92 U2af50 PIG-Q SmE CG34132 CG10098 Alh IKKbeta CG5013 CG3626 mys fs(1)h CG8613 Tmf CG14435 Vps36 Liprin-beta pelo CG12096 Bap60 gb
CG5815 muc CG9331 Mtch Mkp CG34140 Usp15-31 CNBP CG9849 pes Hacd2 Spf45 zip uzip beta-PheRS Sumo Tmem18 DUBAI bmm Tdrd3 rdgBbeta ix CG12384 Hrb87F B52
Ugt316A1 Sfxn2 CG33170 CG33169 CG18549 SMC1 Hsp68 alpha-Man-IIb Drat imd Dp1 CG15629 ZnT49B Ric GC1 CG8778 CG12213 Asph CG32243 CG11357 PNPase Gprk2 Cdc27 Rho1 CG8414
msn RpL8 ssp3 Capr Ptp61F 312 CG31637 Su(var)2-HP2 Sec61beta beta'COP CG9302 CG7632 CG11309 dlp RecQ5 VhaM9.7-b Hr96 EMC6 COX8 msl-1 CG10336 Gug CG6983 CG1532 CG34250
hdm Ykt6 Myo31DF CG6094 pad SF2 shtd CG6299 CG6294 Not1 Nt5c Sxl p38b CG9008 side-VII Pnn Khc-73 anne ave Rpn6 Lpt CG5339 CG5273 CG15025 Paip2
ric8a dco ninaG Srp14 EloB Sptz RpL18A MESR4 mRpL37 Rbp1 CG6966 Coq7 Pss Nubp2 mRpL11 HtrA2 NiPp1 CG6805 cpo Dyrk3 Cadps ball Phf7 His2Av CG9577
Pvr l(3)73Ah CG32163 MICAL-like CG11267 ebi AP-2alpha vir Ice1 COX7AL2 CG10874 DJ-1alpha SAK Cdk12 pug Tapdelta CG46459 CG14683 Plc21C CG7879 Tmep Ube4B Abd-B Trf4-1 kel
Src64B HDAC1 CG13096 CG10038 Mbs Diap1 RpL23 CG7115 CG14442 CG13531 MED19 CG7430 alpha-Man-Ib Pdhb CG12093 Atg2 M6 Glg1 CG7156 14-3-3epsilon CG6420 CG31145 CG14244 RpL35 Rab18
Best1 sgll Tao CG2993 IntS4 flr CG10222 CG5199 Npc2b CG12986 Dd CG1486 nmo Pop4 tko CG9215 CG8097 l(1)G0320 dsd Tusp Syx16 RpS28b HERC2 Top1 Sap-r
Rbfox1 Zdhhc8 PIG-C Dpm2 CG12016 BCL7-like smg CG5087 U2af38 Stip1 Pep Dok Atg5 Su(H) Shrm CIAPIN1 mEFTs Dhc36C CG13784 Vha13 Nup58 squ grp Cyt-b5 jigr1
pkaap crp Srrm1 Josd RpS14a Dhdds XNP CG5116 CG42488 alt CG7655 CG13917 Or9a Neb-cGP gpp Dmtn CG32939 CG18542 Usp47 DnaJ-1 spas Miro Cp190 CG4338 RpS29
DCTN1-p150 CG8833 MED25 Hs6st spoon Usp16-45 Mpc1 CG42613 RhoU Naxe CG17746 RpS7 Pp2A-29B CSN8 Anp CG13306 CG11629 p24-2 Unc-115b Taf1 CG9171 Vha68-1 mTor ttm50 RpL10Ab
CG5946 CG2712 CG11597 E(z) Cnep1r2 Incenp Br140 Plod Pdrg1 Pal1 Mef2 TppII ND-MWFE Mob2 CG7394 Xe7 Atg17 Spx Rbcn-3A Ire1 Mrm2 gdl-ORF39 gdl Z600 CG7841
spn-B Afti ATPsynE Rab40 CG6962 CG42258 CG31368 drpr Stat92E Coa8 CG14818 kcc Nap1 MED4 CG9044 sp3 Sans SCCRO3 CG9776 CG14645 Tnpo-SR Snapin HemK2 ph-p Map205
SNF4Agamma ATP6AP2 dmpd amon pAbp eIF4A chic Trx2 shop Cat RpL15 sw l(3)psg2 Sqor beat-Ia eIF2Bbeta Ugalt Tfb1 Arc2 RapGAP1 CG10809 Jwa su(w[a]) Galphaq CG45086
Dap160 pths aqz Klp10A CDK2AP1 phtf Polr2J CG15141 LSm7 BuGZ ph-d mRpL17 Tudor-SN Cnx99A Art4 RanGAP Hs2st vas solo TfIIS Rpt3 CG11122 spin Tpc1 skd
Pdss2 mask Spase22-23 Acp95EF glo COX5A CG4364 Ino80 Aptx CG10232 mlt Hph CG1407 Enoph CG12129 CG15098 CG15083 RpS2 ubl koi Remo capt Tango14 PI31 MEP-1
CG10864 Spec2 RpL13A Dph4 RpL38 CROT CG2004 CG1785 CG12877 PolZ2 Hrs CG3009 CG2926 koko Wdr37 RpS28a RhoGAP68F ND-SGDH Mgat2 atos Axn sut1 slv omd flfl
Dlg5 CG4970 Flo2 CG32590 Grx5 EDTP Son Kap-alpha3 CheA56a CG8950 Mov10 CG30122 CG15362 CG15356 Kpc2 hrg Hil CG9945 Tm1 wcy CG4949 nsl1 lig c(3)G
